# positive regulation of ion transport

Organism: Mus musculus
Source: miEAA, miRPathDB GO Biological process mature

microRNAs (3):
mmu-miR-151-5p, mmu-miR-16-5p, mmu-miR-1912-3p
